Organism: Homo sapiens
Source: HumanCyc, ConsensusPathDB

Genes (4):
- PYCR3 (pyrroline-5-carboxylate reductase 3)
- PYCR1 (pyrroline-5-carboxylate reductase 1)
- PYCR2 (pyrroline-5-carboxylate reductase 2)
- ALDH18A1 (aldehyde dehydrogenase 18 family member A1)

Pathway: proline biosynthesis
